Organism: Mus musculus (genes given as human orthologs)
Source: Harmonizome dataset MPO Gene-Phenotype Associations
Set type: phenotype
Association: gene-phenotype associations from phenotyping studies of knockout mice
Measurement: association by various assays depending on phenotype

Genes (16):
EYA1, GFRA1, EMX2, LHX1, FMN1, ITGA8, LAMA5, AXIN1, RET, GDF11, GREM1, ILK, SALL1, CTNNBIP1, PAX2, GDNF

Set: absent ureter
missing the tube that conducts the urine from the renal pelvis to the bladder (Mammalian Phenotype Ontology, MP_0003722)
Link: http://www.informatics.jax.org/searches/Phat.cgi?id=MP:0003722
